Relations of Homo sapiens CYP2D6 in curated interaction databases, through Pathway Commons

CYP2D6 interacts with ATRAID (BioGRID) [PMID 33961781]; CYB5A (BioGRID) [PMID 15680923]; CYP2C9 (BioGRID) [PMID 19448135]; HNF4A (BIND) [PMID 14988562]; POR (BioGRID) [PMID 15680923].